Organism: Drosophila melanogaster
Source: Gene Ontology annotations
Aspect: biological process
Evidence codes: IMP mutant phenotype

Genes annotated directly (3):
- dlg1 (discs large 1): involved in, IMP PMID:18171947
- Gycalpha99B (Guanylyl cyclase alpha-subunit at 99B): involved in, IMP PMID:11567060
- M6 (M6): involved in, IMP PMID:22762289

GO term: positive phototaxis
The directed movement of a cell or organism towards a source of light.
Identifier: GO:0046956
Synonyms: positive phototactic behavior; positive phototactic behaviour; positive taxis in response to light
Parent terms: is a phototaxis; is a positive energy taxis
